Organism: Mus musculus
Source: Alliance of Genome Resources disease annotations
Evidence codes: IEA electronic annotation; TAS traceable author statement

Associated genes (14):
- C3 (complement component 3): marker via orthology, IEA based on C3 (Hsa)
- Ctla4 (cytotoxic T-lymphocyte-associated protein 4): marker via orthology, IEA based on CTLA4 (Hsa)
- Foxp3 (forkhead box P3): marker via orthology, IEA based on FOXP3 (Hsa)
- H2-Ab1 (histocompatibility 2, class II antigen A, beta 1): implicated via orthology, IEA based on HLA-DQB1 (Hsa)
- Hnrnpa1 (heterogeneous nuclear ribonucleoprotein A1): implicated via orthology, IEA based on HNRNPA1 (Hsa)
- Ifnl2 (interferon lambda 2): marker via orthology, IEA based on IFNL1 (Hsa)
- Ifnl3 (interferon lambda 3): marker via orthology, IEA based on IFNL1 (Hsa)
- Il21 (interleukin 21): marker via orthology, IEA based on IL21 (Hsa)
- Il27 (interleukin 27): marker via orthology, IEA based on IL27 (Hsa)
- Klrk1 (killer cell lectin-like receptor subfamily K, member 1): implicated via orthology, IEA based on KLRK1 (Hsa)
- Mmp2 (matrix metallopeptidase 2): marker via orthology, IEA based on MMP2 (Hsa)
- Nfkb1 (nuclear factor of kappa light polypeptide gene enhancer in B cells 1, p105): implicated via orthology, IEA based on NFKB1 (Hsa)
- Tnfrsf18 (tumor necrosis factor receptor superfamily, member 18): marker via orthology, IEA based on TNFRSF18 (Hsa)
- Zeb1 (zinc finger E-box binding homeobox 1): implicated, TAS (Zeb1<tm1Yhi>) PMID:18467597

Disease: HTLV-1-associated myelopathy/tropical spastic paraparesis
A viral infectious disease that results in inflammation located in spinal cord, has material basis in human T-cell leukemia virus type 1 (Deltaretrovirus priTlym1), which is transmitted by sexual contact, and transmitted by breast feeding. The infection has symptom spastic weakness of both legs, has symptom muscle stiffness, has symptom sensory disturbance, and has symptom spasms.
Identifier: DOID:321
Synonyms: familial spastic paraparesis, HTLV-1-associated; HAM; HAM/TSP; HTLV-1-associated myelopathy; HTLV-1-associated myelopathy/tropical spastic paraparesis; HTLV-associated myelopathy
Parent terms: is a myelitis; is a Spastic Paraparesis; is a HTLV-I Infections
